Organism: Homo sapiens
Source: ChEA3 tissue library, ovary
Content: genes co-expressed with the factor in samples of this tissue

Co-expressed genes (300):
CEP120, FRYL, SUPT20H, EML5, ATP11C, TRPC1, SMC6, LHCGR, WDR44, TRIM23, GSTA10P, PPM1E, HSD3BP2, WASHC2C, VPS13A, DZIP3, ERCC6L2, AASS, AGTPBP1, USP47, KTN1, PPP4R4, ERO1B, TGM4, ABCA6,
AKAP11, MEPE, ZIM2, CRYBG3, TXNDC8, TRPC6, RRN3P2, TBC1D19, LRRTM3, PIWIL4, FAM228A, COG6, RP11-321E2.5, MIER3, BLTP1, KIF27, WASHC2A, PDS5B, TPP2, ZNF658B, RBFOX1, ANKRD18CP, PARG, TRAV35, UBR1,
NEK1, PSG8, CEP290, DEFB127, ATRX, HTR7, CSN1S1, RP11-585F1.6, USP48, GTF2IP5, TRDJ2, UBR3, SMG1P2, ANKRD26, RHOBTB1, CNOT6L, RGPD6, FSIP1, GRXCR2, RP11-213G2.3, DEFB107A, TRAJ7, LRRC9, OR5D18, CNTRL,
INTS4P1, OR10D4P, HSF5, VWA8, OR7E37P, OR10G9, HELQ, TRPC3, OR2L3, ZNG1E, RP11-632K20.2, AC108938.3, AC009237.10, CH17-132F21.4, SLC9A9, C5orf47, TRAV41, LIPM, OR8H2, SMG1, KIR2DL2, TRIM49B, INVS, LINGO2, NF1P7,
CCDC73, OR6Q1, PIKFYVE, CH17-260O16.1, AC005488.11, GJA10, MYOZ2, ANKRD18A, POM121L2, SOS2, UMOD, DNAJB14, BMS1P7, AL356053.1, RP11-114H24.2, GOLGA4, OR6M2P, GLYATL1P4, RP11-79C23.1, KIR2DP1, KIF21A, NPIPB1P, CEP170P1, ANKRD12, RP11-727A23.8,
DEFB108E, RP11-100G15.10, OR6B1, KRTAP6-2, OR10G2, ITSN2, CYP2A13, SLC5A4, CTB-56J15.1, OR56B4, KIF2A, RP11-454P7.1, OR7E145P, OR5AR1, RP1-321E8.4, CAPN7, SECISBP2L, FRG2EP, SMR3B, RP11-439M15.1, RP11-707M1.9, ATG2B, VWA8P1, OR51F1, AP000445.2,
C5orf52, AP000648.3, USP45, STXBP5L, OR14I1, TRBV24OR9-2, MTCYBP3, TRGJP1, WFDC13, OR6N2, CFTRP3, ST13P12, TRAV9-1, RPL23AP53, CLEC12A, RP11-166N6.1, KIR2DL3, TRAJ50, ZNF705EP, RP11-313I2.7, OCM, BTG4, BSPH1, OR4C4P, MRPS10P1,
ACCSL, NUP58, AC004980.8, PSD3, OR6Y1, CH17-262O2.2, HNRNPA3P5, OR1D4, OR8U3, RP11-163O19.1, ANO4, AKAP17BP, KRT39, ANKRD36, OR2J2, OR6C65, NPIPB8, LCE6A, TAS1R2, GPR33, HNRNPCL3, ZNF734P, HTR1E, GPX5, OR1A1,
OR9G3P, OR1L8, ZNF840P, CHEK2P2, TTC21B, ZNF285CP, DEFB116, OR10J2P, CSN1S2AP, RP11-119D9.4, NLRP9, KRT1, TXNRD3, OR4A13P, TRGJ1, TRGJ2, RP11-632K20.7, F8, RP11-163O19.16, OR4K2, NXF4, RAD50, LRRC53, PGLYRP3, SPINT5P,
PP2D1, OR7E1P, CENPC, OR1F2P, CNTN6, SPO11, OR4N3P, GHRHR, CATSPERE, OR4K15, ELAPOR2, OR2F2, OR1D5, C1orf105, BMS1P3, TRIM49C, OR4D1, ODF4, VAMP7, OR2L5, PNLIPRP2, BP-21264C1.1, OR51M1, ATP10D, LINC03052,
MPDZ, OR10G3, IBTK, PSKH2, GREB1L, NUTM1, BLTP3B, DNASE2B, SPATA19, RP11-216M21.8, KRTAP25-1, TRIM43B, OR2L2, KIR3DL2, HFM1, OR6P1, KIR3DL3, OR2T27, RP11-13L2.1, CT476828.11, CT476828.22, TRIM51CP, KL, ULK4P2, PZP2P,
OR6K6, SMCP, GOLGA8UP, MTND5P8, OR13G1, PSG7, DEFB110, RP13-565O16.2, CTD-3187F8.12, ABCA5, RP11-51L5.4, AC108868.3, OR6C74, OR8K3, PRAMEF20, DEFT1P2, OR5K2, SPATA22, CFAP141, RP11-678B3.1, BRCA2, ZNF705CP, RP11-56P9.11, CTAGE6, ZNF859P

Transcription factor: LCORL (ligand dependent nuclear receptor corepressor like)
